# MP_ABSENT_VERTEBRAL_BODY

Organism: Mus musculus
Source: MSigDB 2026.2.Mm, Mammalian Phenotype Ontology

absence of the main cylindrical portion of the vertebra ventral to the vertebral canal

Members (6):
- Morc2a (microrchidia 2A)
- Nkx3-2 (NK3 homeobox 2)
- Pax1 (paired box 1)
- Rpgrip1l (Rpgrip1-like)
- T (brachyury, T-box transcription factor T)
- Tbx1 (T-box 1)

Exact source: MP:0004668
